Circulating Fetal cell:Peripheral Blood
Homo sapiens, Enrichr library CellMarker Augmented 2021

Set type: marker genes of a cell type
Resource: http://biocc.hrbmu.edu.cn/CellMarker/

Genes (93):
- ATP13A3 (ATPase 13A3)
- MELK (maternal embryonic leucine zipper kinase)
- NAA50 (N-alpha-acetyltransferase 50, NatE catalytic subunit)
- TFRC (transferrin receptor)
- ECT2 (epithelial cell transforming 2)
- LRPPRC (leucine rich pentatricopeptide repeat containing)
- CENPI (centromere protein I)
- URB2 (URB2 ribosome biogenesis homolog)
- CANX (calnexin)
- HSPD1 (heat shock protein family D (Hsp60) member 1)
- DHX9 (DExH-box helicase 9)
- AURKA (aurora kinase A)
- DHX15 (DEAH-box helicase 15)
- CCT5 (chaperonin containing TCP1 subunit 5)
- NUP155 (nucleoporin 155)
- ABCE1 (ATP binding cassette subfamily E member 1)
- CCNB1 (cyclin B1)
- FIGNL1 (fidgetin like 1)
- CDC25A (cell division cycle 25A)
- TICRR (TOPBP1 interacting checkpoint and replication regulator)
- IPO7 (importin 7)
- LARP4 (La ribonucleoprotein 4)
- NUP160 (nucleoporin 160)
- DDX21 (DExD-box helicase 21)
- GART (phosphoribosylglycinamide formyltransferase, phosphoribosylglycinamide synthetase, phosphoribosylaminoimidazole synthetase)
- KIF18A (kinesin family member 18A)
- CENPN (centromere protein N)
- ARHGAP11A (Rho GTPase activating protein 11A)
- PARPBP (PARP1 binding protein)
- PRC1 (protein regulator of cytokinesis 1)
- BUB1B (BUB1 mitotic checkpoint serine/threonine kinase B)
- NUP205 (nucleoporin 205)
- KIF11 (kinesin family member 11)
- ZWILCH (zwilch kinetochore protein)
- CCT6A (chaperonin containing TCP1 subunit 6A)
- PSMD14 (proteasome 26S subunit, non-ATPase 14)
- NUDCD1 (NudC domain containing 1)
- EXO1 (exonuclease 1)
- SPAG5 (sperm associated antigen 5)
- RAN (RAN, member RAS oncogene family)
- HSPA9 (heat shock protein family A (Hsp70) member 9)
- XPOT (exportin for tRNA)
- PBK (PDZ binding kinase)
- NCAPG (non-SMC condensin I complex subunit G)
- CDK1 (cyclin dependent kinase 1)
- NANP (N-acetylneuraminic acid phosphatase)
- GFM1 (G elongation factor mitochondrial 1)
- CSE1L (chromosome segregation 1 like)
- CCDC47 (coiled-coil domain containing 47)
- WDR36 (WD repeat domain 36)
- NCAPG2 (non-SMC condensin II complex subunit G2)
- WDR43 (WD repeat domain 43)
- DSCC1 (DNA replication and sister chromatid cohesion 1)
- RAD51AP1 (RAD51 associated protein 1)
- STIL (STIL centriolar assembly protein)
- GTPBP4 (GTP binding protein 4)
- MCM4 (minichromosome maintenance complex component 4)
- ORC1 (origin recognition complex subunit 1)
- TSR1 (TSR1 ribosome maturation factor)
- NSUN2 (NOP2/Sun RNA methyltransferase 2)
- HMMR (hyaluronan mediated motility receptor)
- XPO5 (exportin 5)
- RACGAP1 (Rac GTPase activating protein 1)
- SMC2 (structural maintenance of chromosomes 2)
- XPO1 (exportin 1)
- CDCA2 (cell division cycle associated 2)
- NDC1 (NDC1 transmembrane nucleoporin)
- FANCI (FA complementation group I)
- RRM1 (ribonucleotide reductase catalytic subunit M1)
- IARS2 (isoleucyl-tRNA synthetase 2, mitochondrial)
- G3BP1 (G3BP stress granule assembly factor 1)
- NAA15 (N-alpha-acetyltransferase 15, NatA auxiliary subunit)
- NPM1 (nucleophosmin 1)
- SHCBP1 (SHC binding and spindle associated 1)
- CAPRIN1 (cell cycle associated protein 1)
- PUS7 (pseudouridine synthase 7)
- CCT2 (chaperonin containing TCP1 subunit 2)
- POLQ (DNA polymerase theta)
- CDC6 (cell division cycle 6)
- ETF1 (eukaryotic translation termination factor 1)
- ZWINT (ZW10 interacting kinetochore protein)
- CCT8 (chaperonin containing TCP1 subunit 8)
- DTL (denticleless E3 ubiquitin protein ligase adapter)
- CEP55 (centrosomal protein 55)
- DARS2 (aspartyl-tRNA synthetase 2, mitochondrial)
- HEATR1 (HEAT repeat containing 1)
- KIF23 (kinesin family member 23)
- TTK (TTK protein kinase)
- RFWD3 (ring finger and WD repeat domain 3)
- EIF2S1 (eukaryotic translation initiation factor 2 subunit alpha)
- ATAD2 (ATPase family AAA domain containing 2)
- NCAPH (non-SMC condensin I complex subunit H)
- WDHD1 (WD repeat and HMG-box DNA binding protein 1)
